# congenital diarrhea 14

Organism: Homo sapiens
Source: Rat Genome Database disease ontology annotations
Evidence codes: IAGP association of genotype and phenotype

A disease characterized by diffuse arterial hypoplasia and diarrhea within the first year of life. Caused by compound heterozygous mutation in the GRWD1 gene on chromosome 19q13.

Genes annotated directly (1):
- GRWD1 (glutamate rich WD repeat containing 1): IAGP from ClinVar; IAGP from OMIM; IAGP from ClinVar PMID:25741868

Identifier: DOID:9009332
Synonyms: DIAR14; GRWD1-RELATED DISORDER
Parent terms: is a congenital diarrhea
